# scolex

Organism: Homo sapiens
Source: Harmonizome dataset TISSUES Text-mining Tissue Protein Expression Evidence Scores
Set type: tissue
Association: protein-tissue associations from automated text-mining of biomedical literature
Measurement: association by text-mining

The anterior organ of a tapeworm used for attachment to host tissues. (BRENDA Tissue and Enzyme Source Ontology, BTO_0002305)

Genes (54):
PARVA SETD1A HOOK1 SETD2 CDCA8 CRLF1 UBE2A TECR POLR2A ADGRL4 STATH DYNLL1 CELSR3 ENO3 ASPA FABP6 PPY ZMPSTE24 DNM1L ACP3 NMS UROD G6PC1 SERPINB3 PEPD
SULT1E1 HMBS PYY NDUFAB1 APEH MCM7 PRKAR1A STS CDIPT IARS1 LBR ADSL IL1R1 ACHE ALAD GRP NPS G6PD ALPG ALPL RAD51 ALPP CBL GPI HPGDS
GLI1 MDH2 MDH1 SOCS3
